enhanced sensorimotor gating
Mus musculus, Mouse Genome Informatics, Mammalian Phenotype annotations of single-gene genotypes

amplification of the process by which inhibitory neural pathways filter multiple stimuli and allow attention to be focused on one stimulus; usually measured by pre-pulse inhibition (PPI)

Identifier: MP:0003889
Parent terms: is a abnormal sensorimotor gating

Genes whose perturbation gives this phenotype (5):
- Cds2 (CDP-diacylglycerol synthase 2): Cds2<Gt(OST184358)Lex>/Cds2<+>
- Chst14 (carbohydrate sulfotransferase 14): Chst14<tm1Lex>/Chst14<tm1Lex>
- Ap3d1 (adaptor-related protein complex 3, delta 1 subunit): Ap3d1<mh>/Ap3d1<mh> PMID:10586974
- Dhrs3 (dehydrogenase/reductase 3): Dhrs3<tm1Lex>/Dhrs3<+>
- Dnm1l (dynamin 1-like): Dnm1l<em1Hise>/Dnm1l<em1Hise> PMID:31603426
